Organism: Homo sapiens
Source: ChEA3 tissue library, cervix
Content: genes co-expressed with the factor in samples of this tissue

Co-expressed genes (300):
BTN2A3P RBM44 OVGP1 ZNF589 TMEM42 SNX29P1 GABRA1 ZHX1-C8orf76 ATP7B RP11-163E9.2 OOEP SLC7A6OS AIRE NAT16 PON1 RP11-313P13.4 ZSCAN9 SLC67A1-AS EEF1A1P19 GPR26 CPAP RPS15AP1 NDUFB5P1 RP11-311P8.2 RNF25
RPL19P20 RP5-1107A17.2 RPL13P2 AC093107.7 NDST2 RP11-333A23.2 CENPCP1 PHAF1 NEK3 RNF103-CHMP3 SLC7A13 RP11-864J10.2 TSACC RPLP1P13 RP11-395C3.1 STOX2 RHOXF2 CTD-2370N5.3 RPL17P25 FAM120A2P RP1-313L4.4 GBA2 YWHAZP2 TLX1 RPL8P2
RP13-383K5.4 RPS8P10 RP11-781E19.1 RP11-983G14.3 HNRNPCP8 ARPC3P2 RP11-147K6.1 RP11-729L2.2 TERF1P1 RPL10L RP11-288G3.3 RP1-228H13.2 AC013429.4 RP11-757G14.3 RP11-32B5.1 RP11-696L21.2 ACAD8 RP11-235D19.2 UBA52P3 RPL21P12 RP11-701I24.1 AC093166.1 RP11-51L5.2 TERF1P4 ZNF534
TERF1P3 NRBF2P1 RP11-1109M24.13 RPL35AP19 CTD-2651B20.2 HMGB2P1 RP11-478B9.2 TRAV27 ZNF723 RPS23P3 RP11-310A13.2 RP11-478H16.1 RPS3AP35 CHORDC2P AP000641.1 RPS3AP4 HMGB1P29 UBE3AP2 RP11-543B16.1 RPS17P13 RP11-112N19.1 RPL7P12 RP11-297B17.2 ZNF728 RPL21P133
AP000343.1 RPL35AP26 RP11-69M1.3 RP11-7G12.1 RP11-366M4.1 PRICKLE4 RPL21P17 RPL5P5 RPL37P23 MTATP8P1 CYTL1 AC007969.5 ADAM3A NPM1P12 USP32P2 TRGV8 C16orf86 HSPD1P5 NPM1P21 FAHD2A AMIGO1 ASB15 RP11-80I15.1 CNTD1 RPL7AP58
LRRC8D KRT18P59 RPL12P16 TRIM63 ZBTB5 FRG2B TREX2 RSAD1 AP1B1P1 PCOLCE2 PLCD4 NFE2L3P1 RPS6P16 TEX56P MTCO3P21 C20orf202 HMGN2P6 ARGLU1 RP4-641G12.4 LIN37 AC007365.4 PRP4K RP11-460N11.2 HNRNPA1P35 PRPF38B
COX20P1 RP11-39C10.1 PROCA1 RNF34 MSL2 UNC5CL PRDX3P1 TTC13 MAMDC2 DDX55 C1DP1 AASDH HOXD10 TBP EIF2B5 MIF4GD HNRNPDL ZDHHC23 METAP1D OTUD3 NUFIP2 USP45 AP000568.2 MSANTD4 HOXC4
RP11-62E14.2 ELMOD2 WNK3 ASPHD2 DEGS2 ZNF559-ZNF177 POP1 MCM9 TRIM62 CAPRIN2 SYPL2 CBLN2 BCL6B TPM3P7 RPL13AP3 SLC5A6 PURA RP3-417G15.1 ZNF613 THUMPD2 RPL4P3 RP11-203L2.3 HSPD1P1 ATXN1L RP11-120J4.1
RPL30P5 IFT27 KRABD1 YWHAZP5 UBP1 RP5-875O13.7 SAGE1 PLEKHA8 CHD1L ZKSCAN8P1 ZBTB34 RPS15P5 MON1A SRSF11 HMGXB4 RPL34P31 BAGE2 RPL7AP11 RP9P LUC7L3 FRG1FP PPP2R1B USPL1 DENND11 TCERG1
MYL6P1 RPL34P6 AC074117.13 RPL5P1 MAGOH2P RPL7AP10 ZNF831 CKMT1B KIAA1958 E2F6 SLC25A35 RP11-52B19.1 SPINK2 NPY4R2 IL11RA NEU3 ATG16L1 RP11-591L14.1 NECAB2 CTD-2510F5.6 RP11-629B11.4 SUPT20H ZSCAN32 RPL9P28 RBM26
ZNF74 XPC CKMT1A PIPSL SRRM1P3 SHCBP1L ZNF343 AC006335.11 TAS2R5 NAPEPLD RPP38 EGF FUBP1 NPRL2 RP11-296A18.5 ADAT2 P3H2 AMER1 TTC21B YOD1 EXOC8 CLDN16 GCSAML NPY4R ZNF248
LPAL2 ZNF749 RP3-468K18.6 SEC31B GOLGA6L9 RP11-382A20.1 ERCC5 SUGP2 GGA3 VHL CRYGS RPS15AP25 CCDC144CP FCGR1CP ANKRD49 TRIM3 SMCR8 BRD8 HNRNPA1P59 BHLHE41 TRABD2A ATP2A1 HOXD11 GALNT6 IARS2P1

Transcription factor: ZBTB39 (zinc finger and BTB domain containing 39)
